# GOBP_ESTABLISHMENT_OR_MAINTENANCE_OF_CELL_POLARITY

Organism: Homo sapiens
Source: MSigDB 2026.2.Hs, GO biological process

establishment or maintenance of cell polarity

Members (191):
ABL1, ABL2, ACTB, ALPK2, AMOT, AMOTL1, AMOTL2, ANK1, ANKFN1, ANKRD6, AQP1, ARFGEF1, ARHGAP35, ARHGEF11, ARHGEF2, ARL14, ATN1, BCCIP, BRSK1, BRSK2, CAMSAP3, CAP1, CAP2, CARMIL2, CCDC66,
CCL19, CCL21, CCL4, CCR7, CD3G, CDC42, CDC42BPB, CDH5, CDK5RAP2, CENPA, CFL1, CKAP5, CLASP1, CLASP2, CLIC4, CRB1, CRB2, CRB3, CRTAM, CYRIB, CYTH1, CYTH3, DCHS2, DCTN1, DLG1,
DLG2, DLG3, DLG4, DLG5, DOCK7, DOCK8, DST, DYNLT1, ENKD1, EPHB1, ERC1, FAM89B, FBF1, FERMT1, FEZ1, FGF13, FLOT2, FOXJ1, FRMD4A, FRMD4B, FRY, FRYL, FSCN1, FSCN2, FSCN3,
GJA1, GNAI1, GOLPH3, GPSM1, GPSM2, GSK3B, GSN, HDAC3, HTT, INPPL1, INSC, ITGB1, KANK1, KANK2, KAT5, KIAA1614, KIF20B, KIF21A, KIF25, KIF2C, KRIT1, LLGL1, LLGL2, LMNA, LRRC7,
MAP4, MAP7, MAPRE1, MARK2, MISP, MOS, MPP7, MRAS, MSN, MTCL1, MYO18A, MYO9A, NCKAP1L, NDC80, NDE1, NDEL1, NHERF1, NSFL1C, NUMA1, OOEP, OPHN1, PAFAH1B1, PAK1, PALS1, PARD3,
PARD3B, PARD6A, PARD6B, PARD6G, PARVA, PARVB, PARVG, PATJ, PDCD6IP, PDLIM1, PHLDB2, PKHD1, PLEKHG3, PPFIA1, PPFIBP1, PRICKLE1, PRKCI, PRKCZ, PTK2, RAB10, RAB11FIP2, RAC1, RAC2, RAC3, RACK1,
RAP1B, RERG, RHOA, RHOBTB1, RHOBTB2, RHOG, RHOJ, RHOQ, RHOU, RHOV, RIPOR2, ROCK1, ROCK2, RRAS, RRAS2, RUFY3, SAPCD2, SCRIB, SDCCAG8, SFRP5, SH3BP1, SHTN1, SIPA1L3, SKA1, SKA2,
SKA3, SLC9A1, SLC9A6, SNX27, SPDL1, SPINT2, SPN, STK11, SYNE4, TEK, TRAF3IP2, UBXN2B, WDR1, WNT7B, WWC1, ZW10

Exact source: GO:0007163
